# intellectual developmental disorder, X-linked 103

Organism: Homo sapiens
Source: GenCC gene-disease validity submissions

Genes (1):
- KLHL15 (kelch like family member 15): limited (autosomal dominant, Ambry Genetics); strong (x-linked, Labcorp Genetics (formerly Invitae)) PMID:24042839 PMID:24817631; limited (x-linked, G2P) PMID:25644381; moderate (x-linked, PanelApp Australia) PMID:24817631 PMID:25644381

Identifier: MONDO:0010508
